oligosaccharyltransferase complex
Saccharomyces cerevisiae S288C, Gene Ontology annotations

A protein complex that is found in the endoplasmic reticulum membrane of eukaryotes and transfers lipid-linked oligosaccharide precursor to asparagine residues on nascent proteins. The complex includes at least eight non-identical subunits. Different forms of the complex containing distinct subunits have been detected in mammals.

Identifier: GO:0008250
Synonyms: oligosaccharyl transferase complex; OST complex
Parent terms: is a membrane protein complex; is a endoplasmic reticulum protein-containing complex; is a transferase complex; part of endoplasmic reticulum membrane
Aspect: cellular component
Evidence codes: IBA biological aspect of ancestor; IDA direct assay; IEA electronic annotation; IPI physical interaction

Genes annotated directly (9):
- WBP1 (dolichyl-diphosphooligosaccharide-protein glycotransferase): part of, IDA PMID:10358084; IPI PMID:16754853; IPI with OST3 PMID:9405463; IBA
- OST1 (dolichyl-diphosphooligosaccharide--protein glycotransferase subunit OST1): part of, IDA PMID:10358084; IPI PMID:16754853; IPI with OST3 PMID:9405463; IBA
- STT3 (dolichyl-diphosphooligosaccharide--protein glycosyltransferase subunit STT3): part of, IDA PMID:10358084; IPI PMID:16754853; IPI with OST3 PMID:9405463; IBA; 1 more
- SWP1 (dolichyl-diphosphooligosaccharide-protein glycotransferase): part of, IDA PMID:10358084; IPI PMID:16754853; IPI with OST3 PMID:9405463; IEA
- OST4 (olichyl-diphosphooligosaccharide--protein glycotransferase OST4): part of, IPI PMID:16754853; IDA PMID:8621712; IPI with OST3 PMID:9405463
- OST3 (dolichyl-diphosphooligosaccharide--protein glycotransferase OST3): part of, IDA PMID:10358084; IPI PMID:16754853; IPI with WBP1 PMID:9405463; IBA
- OST5 (dolichyl-diphosphooligosaccharide--protein glycotransferase subunit): is active in, IDA PMID:12805367 | part of, IDA PMID:10358084; IPI PMID:16754853; IPI with OST3 PMID:9405463; IEA
- OST6 (dolichyl-diphosphooligosaccharide--protein glycotransferase): part of, IDA PMID:10358084; IPI PMID:16754853; IBA
- OST2 (dolichyl-diphosphooligosaccharide-protein glycotransferase): part of, IDA PMID:10358084; IPI PMID:16754853; IPI with OST3 PMID:9405463; IEA; 1 more
